# cellular response to manganese ion

Organism: Escherichia coli K-12
Source: Gene Ontology annotations
Aspect: biological process
Evidence codes: IEP expression pattern

Any process that results in a change in state or activity of a cell (in terms of movement, secretion, enzyme production, gene expression, etc.) as a result of a manganese ion stimulus.

Genes annotated directly (1):
- mntS (small protein MntS): acts upstream of or within, IEP PMID:21908668

Identifier: GO:0071287
Synonyms: cellular response to manganese
Parent terms: is a response to manganese ion; is a cellular response to metal ion
